Organism: Homo sapiens
Source: miEAA, NPInter mature

microRNAs (12):
- hsa-miR-519d-3p
- hsa-miR-6504-3p
- hsa-miR-149-3p
- hsa-miR-3681-3p
- hsa-miR-216a-3p
- hsa-miR-3064-3p
- hsa-miR-493-5p
- hsa-miR-18b-5p
- hsa-miR-4735-5p
- hsa-miR-106a-3p
- hsa-miR-93-3p
- hsa-miR-18a-3p

microRNA set: MTHFD2P1
